Organism: Homo sapiens
Source: Enrichr library Rummagene transcription factors
Set type: gene sets mined from supplementary tables of open-access papers
Resource: https://rummagene.com/

Genes (73):
- ACSL5 (acyl-CoA synthetase long chain family member 5)
- AGK (acylglycerol kinase)
- ASAH1 (N-acylsphingosine amidohydrolase 1)
- ATP13A3 (ATPase 13A3)
- ATP6V0D2 (ATPase H+ transporting V0 subunit d2)
- BASP1 (brain abundant membrane attached signal protein 1)
- CASS4 (Cas scaffold protein family member 4)
- CAV1 (caveolin 1)
- CAV2 (caveolin 2)
- CAVIN2 (caveolae associated protein 2)
- CENPE (centromere protein E)
- CFD (complement factor D)
- CGAS (cyclic GMP-AMP synthase)
- CMTM1 (CKLF like MARVEL transmembrane domain containing 1)
- COL4A2 (collagen type IV alpha 2 chain)
- CTSB (cathepsin B)
- EMP2 (epithelial membrane protein 2)
- FTH1 (ferritin heavy chain 1)
- FYB1 (FYN binding protein 1)
- GLRX (glutaredoxin)
- HBA1 (hemoglobin subunit alpha 1)
- HBA2 (hemoglobin subunit alpha 2)
- HBB (hemoglobin subunit beta)
- HBD (hemoglobin subunit delta)
- HNRNPF (heterogeneous nuclear ribonucleoprotein F)
- HPGD (15-hydroxyprostaglandin dehydrogenase)
- ID1 (inhibitor of DNA binding 1)
- IFI35 (interferon induced protein 35)
- IFIH1 (interferon induced with helicase C domain 1)
- IFIT1 (interferon induced protein with tetratricopeptide repeats 1)
- IFIT1B (interferon induced protein with tetratricopeptide repeats 1B)
- IGSF6 (immunoglobulin superfamily member 6)
- JAML (junction adhesion molecule like)
- JARID2 (jumonji and AT-rich interaction domain containing 2)
- LDHA (lactate dehydrogenase A)
- LIMS1 (LIM zinc finger domain containing 1)
- LMO2 (LIM domain only 2)
- LRRK2 (leucine rich repeat kinase 2)
- LYST (lysosomal trafficking regulator)
- MACF1 (microtubule actin crosslinking factor 1)
- MAP4K4 (mitogen-activated protein kinase kinase kinase kinase 4)
- MT-ATP8 (mitochondrially encoded ATP synthase 8)
- MT-CO1 (mitochondrially encoded cytochrome c oxidase I)
- MT-CO2 (mitochondrially encoded cytochrome c oxidase II)
- MT-CO3 (mitochondrially encoded cytochrome c oxidase III)
- MT-CYB (mitochondrially encoded cytochrome b)
- MT-ND2 (mitochondrially encoded NADH dehydrogenase 2)
- MT-ND4 (mitochondrially encoded NADH dehydrogenase 4)
- MT-ND4L (mitochondrially encoded NADH 4L dehydrogenase)
- MT-ND5 (mitochondrially encoded NADH dehydrogenase 5)
- MT-ND6 (mitochondrially encoded NADH dehydrogenase 6)
- OLFM4 (olfactomedin 4)
- PALLD (palladin, cytoskeletal associated protein)
- PDE4B (phosphodiesterase 4B)
- PLAU (plasminogen activator, urokinase)
- PSMA7 (proteasome 20S subunit alpha 7)
- PTGDR (prostaglandin D2 receptor)
- PTMS (parathymosin)
- PTPRJ (protein tyrosine phosphatase receptor type J)
- RGS2 (regulator of G protein signaling 2)
- RNF13 (ring finger protein 13)
- SDCBP (syndecan binding protein)
- SFTPC (surfactant protein C)
- SLC40A1 (solute carrier family 40 member 1)
- SQSTM1 (sequestosome 1)
- STAT1 (signal transducer and activator of transcription 1)
- TAGLN (transgelin)
- TASL (TLR adaptor interacting with endolysosomal SLC15A4)
- TBC1D4 (TBC1 domain family member 4)
- TLR2 (toll like receptor 2)
- TNFSF10 (TNF superfamily member 10)
- TNFSF14 (TNF superfamily member 14)
- TXNIP (thioredoxin interacting protein)

Gene list: PMC9259482-41385 2022 495 MOESM1 ESM.xlsx-S14 neutrophils-Supplemental Table 13 Neutrophil Cluster1 LPS Vs LPS il-1RA aTNF IRF6
Study: PMC9259482
